Gene set: GOMF_LIPASE_ACTIVITY
Species: Mus musculus
Database: MSigDB 2026.2.Mm, GO molecular function
Description: lipase activity
Exact source: GO:0016298

Members (139):
Aadac, Abhd11, Abhd12, Abhd12b, Abhd15, Abhd16a, Abhd16b, Abhd2, Abhd3, Abhd4, Abhd5, Abhd6, Abhd8, Aspg, Ccl5, Ccr1, Ccr1l1, Cel, Ces1a, Ces1b, Ces1c, Ces1d, Ces1e, Ces1f, Ces1g,
Ces1h, Dagla, Daglb, Ddhd1, Ddhd2, Dgat1, Enpp2, Enpp7, Ephx1, Faah, Fam135a, Fam135b, Gde1, Gdpd1, Gdpd2, Gdpd3, Gdpd4, Gdpd5, Gm8978, Gpld1, Hmox1, Lcat, Ldah, Lipa, Lipc,
Lipe, Lipf, Lipg, Liph, Lipi, Lipk, Lipm, Lipn, Lipo1, Lipo2, Lipo4, Lpl, Lypla1, Lypla2, Mgll, Napepld, Nceh1, Notum, Oc90, Pgap6, Phospho1, Pitpnm3, Pla1a, Pla2g10, Pla2g12a,
Pla2g12b, Pla2g15, Pla2g1b, Pla2g2c, Pla2g2d, Pla2g2e, Pla2g2f, Pla2g3, Pla2g4a, Pla2g4b, Pla2g4c, Pla2g4d, Pla2g4e, Pla2g4f, Pla2g5, Pla2g6, Pla2g7, Plaat1, Plaat3, Plaat5, Plb1, Plbd1, Plbd2, Plcb1, Plcb2,
Plcb3, Plcb4, Plcd1, Plcd3, Plcd4, Plce1, Plcg1, Plcg2, Plch1, Plch2, Plcl1, Plcl2, Plcz1, Pld1, Pld2, Pld3, Pld4, Pld6, Pnlip, Pnliprp1, Pnliprp2, Pnpla2, Pnpla3, Pnpla5, Pnpla6,
Pnpla7, Pnpla8, Prdx6, Prdx6b, Proca1, Sec23ip, Sgms1, Sgms2, Smpd1, Smpd2, Smpd3, Smpd4, Smpd5, Smpdl3b
